Organism: Schizosaccharomyces pombe
Source: PomBase single-locus phenotype annotations

Genes whose perturbation gives this phenotype (4):
- sfh1 (RSC complex subunit Sfh1): sfh1-13 (amino_acid_mutation, Not assayed or wild type, Chromatin immunoprecipitation experiment) PMID:30155942
- fft3 (protein Fft3): fft3delta (deletion, Other) PMID:25798942
- cbp1 (ARS-binding protein Cbp1): cbp1delta (deletion, Chromatin immunoprecipitation experiment) PMID:22042869; cbp1delta (deletion, Chromatin immunoprecipitation experiment) PMID:30155942
- nts1 (protein Nts1): nts1delta (deletion, Chromatin immunoprecipitation experiment) PMID:25002536

Phenotype: decreased protein localization to chromatin at long terminal repeat
A cell phenotype observed in the vegetative growth phase of the life cycle in which the localization of a protein to chromatin at long terminal repeats is decreased.
Identifier: FYPO:0004345
Synonyms: decreased protein localisation to chromatin at long terminal repeat; decreased protein localization to chromatin at long terminal repeat during vegetative growth; decreased protein localization to chromatin at LTR; reduced protein localization to chromatin at long terminal repeat
Parent terms: is a decreased protein localization to chromatin during vegetative growth
